Organism: Mus musculus
Source: Rat Genome Database disease ontology annotations
Further genes annotated only to more specific terms: 644
Evidence codes: IAGP association of genotype and phenotype; ISO sequence orthology

Genes annotated directly (6):
- Actn2 (actinin alpha 2): ISO from ClinVar PMID:14567970
- Daam1 (dishevelled associated activator of morphogenesis 1): IAGP from MouseDO
- Dsg2 (desmoglein 2): IAGP from MouseDO
- Myh7 (myosin, heavy polypeptide 7, cardiac muscle, beta): ISO PMID:27249171
- Nppa (natriuretic peptide type A): ISO PMID:27249171
- Traf6 (TNF receptor-associated factor 6): ISO PMID:27249171

Disease: intrinsic cardiomyopathy
A cardiomyopathy that is characterized as weakness in the muscle of the heart that is not due to an identifiable external cause.
Identifier: DOID:0060036
Parent terms: is a cardiomyopathy
Child terms with annotated genes: arrhythmogenic right ventricular cardiomyopathy (58); left ventricular noncompaction (46); infantile histiocytoid cardiomyopathy (4); hypertrophic cardiomyopathy (238); dilated cardiomyopathy (363); long QT syndrome (180); restrictive cardiomyopathy (45)
